ncRNA catabolic process (GO:0034661)
Caenorhabditis elegans, WormEnrichr library Coexpression Predicted GO Biological Process 2018

Set type: genes predicted for the term from their co-expression with genes already linked to it

Genes (47):
mut-14, F52C6.3, klp-19, K12D12.5, rad-51, exo-3, F40F8.11, pold-1, msh-6, cep-1, mdt-20, metl-1, mut-7, mtcu-1, eri-1, chin-1, mre-11, F56D2.2, mtr-4, C17G10.1, ari-1.4, taf-11.3, npp-10, rrf-3, tdpt-1,
prp-18, dkc-1, shq-1, snpc-1.2, tim-1, tbcd-1, plk-1, sep-1, ints-2, msh-2, such-1, ima-1, rtel-1, nse-4, F52C12.2, tsen-54, npp-15, ego-1, cas-2, htp-3, sun-1, cku-70
